# cefdinir CTD 00002394

Organism: Homo sapiens
Source: Enrichr library DSigDB
Set type: genes related to a drug: targets, kinase assay hits, perturbation signatures and literature links
Resource: http://tanlab.ucdenver.edu/DSigDB/DSigDBv1.0/

Genes (14):
ACP1, APOBEC3A, ARNT, CASP6, CTDSP1, DNMT1, KDM4A, PTPN5, RBBP8, SIX1, SLC22A6, SLC22A8, SUMO1, TACC3
